Transcription factor: Hbp1 (high mobility group box transcription factor 1)
Species: Mus musculus
Database: TFLink, small- and large-scale evidence

Targets (2):
Myod1 Myog
